Organism: Homo sapiens
Source: Harmonizome dataset GAD Gene-Disease Associations
Set type: disease
Association: gene-disease associations curated from genetic association studies
Measurement: genetic association by data aggregation from genome-wide association and other genetic association studies

Genes (111):
IL10, BCL2A1, BID, GSTP1, KIR2DS1, XRCC2, GSTT1, KIR3DL1, BCL2L14, WRN, NAT1, EPHX1, BIK, TNF, CASP6, NAT2, ERCC2, BAK1, IDH1, BCL2L13, GSTM1, BCL2L1, IFNGR2, BAG3, MPO,
HRK, CYP2C9, KIR2DS4, TNFSF13B, CYBA, BLM, PRKDC, IFNG, CASP10, HLA-B, HLA-DRB1, RAG2, CASP2, TRAF6, BRCA2, KIR3DS1, BCL2, IL6, RAD54L, BRCA1, BAG5, MDM2, RAD51, GSTM3, BAD,
BAX, KIR2DL1, IL5, IL7R, BCL2L2, ERCC1, BNIP2, KIR2DL3, GPX3, PARP1, CYP1B1, BCL2L10, KIR2DS5, CASP4, RAD50, BCLAF1, XRCC4, FCGR3A, DFFB, LIG1, BCL2L11, CASP8, NQO1, BIRC3, ERCC5,
HLA-C, GPX4, G6PD, LTA, XRCC3, MGMT, BCL2L12, BAG1, KIR2DS3, KIR2DL5A, CASP9, CYP2E1, CYP1A1, XRCC1, CASP5, ERCC3, CASP7, AIF1, ERCC6, LIG3, BNIP3, MRE11, CASP3, BAG4, NBN,
CYP1A2, LIG4, KIR2DS2, HLA-A, KIR2DL2, VDR, RAG1, GPX2, TGFB1, GPX1, CASP1

Gene list: lymphoma, non-hodgkin; lymphoma, non-hodgkin's
disease cluster belonging to disease group cancer (Genetic Association Database)
